Disease: cataract 22 multiple types
Species: Homo sapiens
Database: Alliance of Genome Resources disease annotations
Description: A cataract that has material basis in heterozygous or homozygous mutation in the beta-B3 crystallin gene (CRYBB3) on chromosome 22q11.
Identifier: DOID:0110268
Synonyms: Cataract, Congenital Nuclear, Autosomal Recessive 2; CATCN2; CRYBB3-RELATED DISORDER; CTRCT22
Parent terms: is a autosomal dominant disease; is a autosomal recessive disease; is a cataract; is a Hereditary Eye Diseases
Evidence codes: IAGP association of genotype and phenotype

Associated genes (1):
- CRYBB3 (crystallin beta B3): implicated, IAGP
